Organism: Homo sapiens
Source: miEAA, NPInter mature

microRNAs (1):
hsa-miR-106a-3p

microRNA set: RP11-482D24.2
